Organism: Homo sapiens
Source: Harmonizome dataset HMDB Metabolites of Enzymes
Set type: metabolite
Association: protein-metabolite associations by manual literature curation
Measurement: association by literature curation

Genes (34):
- APOA1 (apolipoprotein A1)
- APOA4 (apolipoprotein A4)
- APOA5 (apolipoprotein A5)
- APOB (apolipoprotein B)
- APOC3 (apolipoprotein C3)
- APOE (apolipoprotein E)
- CD36 (CD36 molecule (CD36 blood group))
- CEL (carboxyl ester lipase)
- CES1 (carboxylesterase 1)
- CETP (cholesteryl ester transfer protein)
- CPT1A (carnitine palmitoyltransferase 1A)
- CPT1B (carnitine palmitoyltransferase 1B)
- CPT2 (carnitine palmitoyltransferase 2)
- DGAT1 (diacylglycerol O-acyltransferase 1)
- DGAT2 (diacylglycerol O-acyltransferase 2)
- LIPA (lipase A, lysosomal acid type)
- LIPC (lipase C, hepatic type)
- LIPE (lipase E, hormone sensitive type)
- LIPF (lipase F, gastric type)
- LIPG (lipase G, endothelial type)
- LPL (lipoprotein lipase)
- MGLL (monoglyceride lipase)
- MOGAT1 (monoacylglycerol O-acyltransferase 1)
- MOGAT2 (monoacylglycerol O-acyltransferase 2)
- MOGAT3 (monoacylglycerol O-acyltransferase 3)
- MTTP (microsomal triglyceride transfer protein)
- P4HB (prolyl 4-hydroxylase subunit beta)
- PLB1 (phospholipase B1)
- PNLIP (pancreatic lipase)
- PNLIPRP1 (pancreatic lipase related protein 1)
- PNLIPRP2 (pancreatic lipase related protein 2 (gene/pseudogene))
- PNPLA3 (patatin like domain 3, 1-acylglycerol-3-phosphate O-acyltransferase)
- PNPLA4 (patatin like domain 4, phospholipase and triacylglycerol lipase)
- SLC27A1 (solute carrier family 27 member 1)

Gene set: TG(20:4(5Z,8Z,11Z,14Z)/20:0/20:5(5Z,8Z,11Z,14Z,17Z))
Link: http://www.hmdb.ca/metabolites/HMDB54063
